3-demethylubiquinol 3-O-methyltransferase activity
Dictyostelium discoideum, Gene Ontology annotations

Catalysis of the reaction: a 3-demethylubiquinol + S-adenosyl-L-methionine = a ubiquinol + S-adenosyl-L-homocysteine + H+.

Identifier: GO:0061542
Synonyms: 3-demethylubiquinol-n 3-O-methyltransferase activity
Parent terms: is a O-methyltransferase activity; is a S-adenosylmethionine-dependent methyltransferase activity
Aspect: molecular function
Evidence codes: IEA electronic annotation

Genes annotated directly (1):
- coq3 (3,4-dihydroxy-5-hexaprenylbenzoate methyltransferase): enables, IEA
